Organism: Mus musculus
Source: Gene Ontology annotations
Aspect: molecular function
Evidence codes: NAS non-traceable author statement

Complexes and other annotated entities (1):
- S100A9 complex: enables, NAS PMID:23123827

GO term: arachidonate transmembrane transporter activity
Enables the transfer of arachidonate from one side of a membrane to the other.
Identifier: GO:1903962
Parent terms: is a long-chain fatty acid transmembrane transporter activity
